Gene list: Drug-Induced Liver Injury
Species: Homo sapiens
Database: Harmonizome dataset HuGE Navigator Gene-Phenotype Associations
Description: A spectrum of clinical liver diseases ranging from mild biochemical abnormalities to ACUTE LIVER FAILURE, caused by drugs, drug metabolites, and chemicals from the environment. (Experimental Factor Ontology, EFO_0004228)
Set type: phenotype
Association: gene-phenotype associations by automated GWAS curation
Measurement: genetic association by text-mining

Genes (59):
MAFK, TNF, ITPA, CYP2C19, NR1I2, ABCB11, UGT1A1, HLA-C, MTHFR, HLA-DRB1, ADH1B, ABCB4, HLA-A, NAT2, KRT8, CYP3A5, PTPN22, UGT1A3, ARHGAP24, BHMT, CD44, KRT18, SLCO1B3, UGT1A9, UGT1A6,
TPMT, GSTM1, SLC13A1, SOD2, HLA-B, GPX1, PARD3B, SLCO1B1, CYP2D6, KCNIP4, HLA-DQA1, ABCG2, ABCC2, UGT2B15, CYP2B6, CES1P1, ABCB1, CYP2E1, ADH1C, UGT2B7, NOS2, CES2, BACH1, GSTP1, IL10,
HLA-DQB1, CTLA4, SULT1A1, CYP2C9, GSTT1, STAT4, RASGRP1, CES1, CYP3A4
